Organism: Bos taurus
Source: Gene Ontology annotations
Aspect: biological process
Evidence codes: ISS sequence or structural similarity

Genes annotated directly (1):
- IGF2 (insulin like growth factor 2): involved in, ISS

Further genes annotated to more specific terms (1):
- BMP7 (bone morphogenetic protein 7)

GO term: embryonic placenta morphogenesis
The process in which the embryonic placenta is generated and organized.
Identifier: GO:0060669
Parent terms: is a embryonic morphogenesis; part of embryonic placenta development
Child terms with annotated genes: labyrinthine layer morphogenesis (1)
